Gene set: negative regulation of gene expression (GO:0010629)
Species: Danio rerio
Database: FishEnrichr library GO Biological Process 2018
Set type: genes annotated to a Gene Ontology biological process

Genes (51):
- fxr1 (FMR1 autosomal homolog 1)
- gclc (glutamate-cysteine ligase, catalytic subunit)
- znf1001 (zinc finger protein 1001)
- si:ch73-144d13
- sbno2a (strawberry notch homolog 2a)
- dpf1 (double PHD fingers 1)
- mrpl13 (mitochondrial ribosomal protein L13)
- sox5 (SRY-box transcription factor 5)
- usp42 (ubiquitin specific peptidase 42)
- klf17 (KLF transcription factor 17)
- samd4a (sterile alpha motif domain containing 4A)
- pparaa (peroxisome proliferator-activated receptor alpha a)
- si:dkey-106g10
- pparg (peroxisome proliferator-activated receptor gamma)
- ythdf2 (YTH N6-methyladenosine RNA binding protein F2)
- prmt6 (protein arginine methyltransferase 6)
- sox6 (SRY-box transcription factor 6)
- six1a (SIX homeobox 1a)
- cry3b (cryptochrome circadian regulator 3b)
- dis3l2 (DIS3 like 3'-5' exoribonuclease 2)
- pparab (peroxisome proliferator-activated receptor alpha b)
- dpf3 (double PHD fingers 3)
- rsf1a (remodeling and spacing factor 1a)
- rsf1b
- si:dkey-28a3
- dpf2 (double PHD fingers 2)
- fmr1 (fragile X messenger ribonucleoprotein 1)
- zbtb16b (zinc finger and BTB domain containing 16b)
- si:ch73-138e16
- cnot3a (CCR4-NOT transcription complex, subunit 3a)
- LOC101885450 (uncharacterized LOC101885450)
- smcr8b (Smith-Magenis syndrome chromosome region, candidate 8b)
- fezf2 (FEZ family zinc finger 2)
- men1 (multiple endocrine neoplasia I)
- zic2a (zic family member 2 (odd-paired homolog, Drosophila), a)
- kat8 (lysine acetyltransferase 8)
- tbx20 (T-box transcription factor 20)
- osr1 (odd-skipped related transcription factor 1)
- cry3a (cryptochrome circadian regulator 3a)
- mkxa (mohawk homeobox a)
- fxr2 (FMR1 autosomal homolog 2)
- six1b (SIX homeobox 1b)
- loxl2b (lysyl oxidase like 2b)
- rpl13a (ribosomal protein L13a)
- cnot3b (CCR4-NOT transcription complex, subunit 3b)
- gata1a (GATA binding protein 1a)
- usp36 (ubiquitin specific peptidase 36)
- LOC100538333 (gastrula zinc finger protein XlCGF7.1-like)
- rxrba (retinoid x receptor, beta a)
- prdm1a (PR domain containing 1a, with ZNF domain)
- rxrbb (retinoid x receptor, beta b)
